Organism: Sus scrofa
Source: Gene Ontology annotations
Aspect: cellular component
Evidence codes: IEA electronic annotation; ISS sequence or structural similarity

Genes annotated directly (4):
- ACTB (actin beta): located in, ISS
- PIWIL1 (piwi like RNA-mediated gene silencing 1): located in, IEA
- PIWIL2 (piwi like RNA-mediated gene silencing 2): located in, IEA
- SND1 (staphylococcal nuclease and tudor domain containing 1): located in, IEA

GO term: dense body
An electron dense body which may contain granules.
Identifier: GO:0097433
Parent terms: is a cellular anatomical structure; part of cytoplasm
